Organism: Mus musculus
Source: Gene Ontology annotations
Aspect: biological process
Evidence codes: IEA electronic annotation; IMP mutant phenotype; ISO sequence orthology; ISS sequence or structural similarity

Genes annotated directly (6):
- Sdhb: involved in, ISO; IEA
- Suclg2 (succinate-Coenzyme A ligase, GDP-forming, beta subunit): involved in, ISO
- Aldh5a1 (aldhehyde dehydrogenase family 5, subfamily A1): acts upstream of or within, IMP PMID:12065715 | involved in, ISS; ISO; IEA
- Suclg1 (succinate-CoA ligase, GDP-forming, alpha subunit): involved in, ISO
- Sucla2 (succinate-Coenzyme A ligase, ADP-forming, beta subunit): involved in, ISO; IEA
- Sdha: involved in, ISS; ISO; IEA

Further genes annotated to more specific terms (4):
Abat, Aldh1a1, Gad1, Gad2

GO term: succinate metabolic process
The chemical reactions and pathways involving succinate, also known as butanedioate or ethane dicarboxylate, the dianion of succinic acid. Succinate is an important intermediate in metabolism and a component of the TCA cycle.
Identifier: GO:0006105
Synonyms: succinate metabolism
Parent terms: is a dicarboxylic acid metabolic process
Child terms with annotated genes: GABA shunt (5)
